# Cyprodinil CTD 00003503

Organism: Homo sapiens
Source: Enrichr library DSigDB
Set type: genes related to a drug: targets, kinase assay hits, perturbation signatures and literature links
Resource: http://tanlab.ucdenver.edu/DSigDB/DSigDBv1.0/

Genes (11):
MAPK1 CYP1A1 ESR1 MAPK3 H2AX AR NFE2L2 GPX1 AHR NR1I2 CASP3
